Organism: Homo sapiens
Source: Enrichr library GlyGen Glycosylated Proteins 2022
Set type: proteins carrying a glycan
Resource: https://www.glygen.org/

Genes (65):
- ACE2 (angiotensin converting enzyme 2)
- AFP (alpha fetoprotein)
- AHSG (alpha 2-HS glycoprotein)
- ANGPTL4 (angiopoietin like 4)
- APMAP (adipocyte plasma membrane associated protein)
- APOH (apolipoprotein H)
- ASPN (asporin)
- AZGP1 (alpha-2-glycoprotein 1, zinc-binding)
- BGN (biglycan)
- C4A (complement C4A (Chido/Rodgers blood group))
- C4B (complement C4B (Chido/Rodgers blood group))
- CALU (calumenin)
- CD59 (CD59 molecule (CD59 blood group))
- CLPTM1L (CLPTM1 like)
- CLU (clusterin)
- CNTN4 (contactin 4)
- COL12A1 (collagen type XII alpha 1 chain)
- COL14A1 (collagen type XIV alpha 1 chain)
- COL6A2 (collagen type VI alpha 2 chain)
- CSN1S1 (casein alpha s1)
- DCN (decorin)
- DSC2 (desmocollin 2)
- EMC1 (ER membrane protein complex subunit 1)
- EPO (erythropoietin)
- F11R (F11 receptor)
- F12 (coagulation factor XII)
- FBLN2 (fibulin 2)
- FGB (fibrinogen beta chain)
- FN1 (fibronectin 1)
- HPX (hemopexin)
- HSPG2 (heparan sulfate proteoglycan 2)
- IGF2R (insulin like growth factor 2 receptor)
- ITGA5 (integrin subunit alpha 5)
- ITIH4 (inter-alpha-trypsin inhibitor heavy chain 4)
- JCHAIN (joining chain of multimeric IgA and IgM)
- KLK3 (kallikrein related peptidase 3)
- LAMP1 (lysosome associated membrane protein 1)
- LAMP2 (lysosome associated membrane protein 2)
- LGALS3BP (galectin 3 binding protein)
- LTF (lactotransferrin)
- LUM (lumican)
- MMP9 (matrix metallopeptidase 9)
- NID2 (nidogen 2)
- OLFML3 (olfactomedin like 3)
- PIGR (polymeric immunoglobulin receptor)
- PIP (prolactin induced protein)
- PLBD1 (phospholipase B domain containing 1)
- POSTN (periostin)
- PPP6R3 (protein phosphatase 6 regulatory subunit 3)
- PPT1 (palmitoyl-protein thioesterase 1)
- PSAP (prosaposin)
- PTGDS (prostaglandin D2 synthase)
- PTGFRN (prostaglandin F2 receptor inhibitor)
- PTPRZ1 (protein tyrosine phosphatase receptor type Z1)
- RCN1 (reticulocalbin 1)
- SERPINA1 (serpin family A member 1)
- SERPINA6 (serpin family A member 6)
- SERPING1 (serpin family G member 1)
- SERPINH1 (serpin family H member 1)
- SORT1 (sortilin 1)
- STC2 (stanniocalcin 2)
- TF (transferrin)
- THBS1 (thrombospondin 1)
- TIMP1 (TIMP metallopeptidase inhibitor 1)
- UGGT1 (UDP-glucose glycoprotein glucosyltransferase 1)

Gene list: G14994KB
